Angelman syndrome
Homo sapiens, Enrichr library Rare Diseases AutoRIF ARCHS4 Predictions

Set type: genes associated with a disease
Resource: https://amp.pharm.mssm.edu/geneshot/

Genes (200):
TMEM151B, MTCL2, ARHGEF12, FAIM2, MEGF8, ADCY1, SYNJ1, SCRN1, CLIP3, BSN, SPTBN4, SLC6A17, SPTAN1, MAP4, SMG1, SYN2, MYCBP2, ARHGAP35, CHN1, CAMK2A, ADAM22, STX1B, APLP1, PACSIN1, HIPK2,
SBF1, DNAJC6, FAM131B, ASPNAT, ZFYVE9, HERC2, USP24, DIP2B, MCF2L, YWHAH, SNPH, TMOD2, WNK1, RAB3A, MPRIP, SCN2A, SCAMP5, DYNC1LI2, GNAO1, ANK2, HTT, HCN2, AK5, SV2B, FAM168B,
ATN1, SYT1, RP5-1187M17.10, PHYHIP, CLASP2, GNB1, UNC13A, TRIP12, RAPGEF5, ABR, FAM163B, CALM3, PRRC2B, NDRG4, TCF20, STXBP1, DNM1, KIAA0513, TPPP, VSNL1, GABBR1, PNMA8B, SRCAP, SNAP91, B3GAT1,
VPS13D, AKAP11, ARHGAP21, MAP2, TNPO2, PAFAH1B1, SYN1, NPTXR, WDFY3, ENC1, CADM3, DLGAP1, KCNJ9, HPCAL4, CPLX2, SEPTIN5, ZC3H7B, EP300, DYNC1H1, JPH3, SLC1A2, AP2B1, LMTK3, NRXN2, NAPB,
CDC42BPB, DLG4, YWHAG, ATP2B2, PKD1, SYP, LMTK2, RIMS3, PPP2R2C, FMNL2, KCNQ2, NR2C2, SULT4A1, ATP6V0A1, KALRN, ATP9A, DYNLL2, LGI3, DOCK3, NFASC, MAPK8IP1, AFF4, EPB41L1, BRSK1, AGAP1,
CIT, SYNGAP1, PPP3R1, CLSTN3, NCS1, RAP1GAP, SEPTIN3, KCNA2, PDZD4, SPAG9, NYAP1, SLC17A7, KIF3C, ATP8A1, DIRAS1, KIF5A, UNC5A, ZBTB18, ADGRB2, DLG2, GRIN2B, ARPP19, HECTD4, GRIN1, PREPL,
KIF1B, UBQLN1, PTPRS, HUWE1, MAP1A, ATXN7L3, HERC1, SPTBN1, SV2A, SLC12A5, APBA1, SECISBP2L, SREBF2, MYO5A, KIF1A, ADGRL1, MAPK8IP2, MACF1, TRRAP, YLPM1, SORT1, FAM168A, SNAP25, UBR4, NLK,
PPFIA3, DCTN1, PANK3, RUNDC3A, DDX17, ATP1A3, MTURN, ABCA2, MADD, GDI1, RPH3A, LONRF2, RAB6B, TAOK1, NCDN, PRPF8, SLC22A17, BLTP1, MAPT, SLC8A2, PI4KA, GAS7, FBXL16, PEX5L, THRA
